Pathway: tyrosinemia type II pathway
Species: Rattus norvegicus
Database: Rat Genome Database Pathway Ontology annotations
Description: Type II tyrosinemia results from defects in the tyrosine aminotransferase (TAT) enzyme that catalyzes the conversion of tyrosine to 4-hydroxyphenylpyruvate in the tyrosine degradation pathway.
Identifier: PW:0001609
Synonyms: oculocutaneous tyrosinemia pathway; tyrosinemia type II disease pathway
Parent terms: is a tyrosinemia pathway
Evidence codes: ISO sequence orthology

Genes annotated directly: ISO from SMPDB (11):
Fah, Farsa, Farsb, Got1, Gstz1, Hgd, Hpd, Il4i1, Pah, Tat, Yars1
